PMC6547541-13059 2019 1713 MOESM2 ESM.xlsx-PageRank DN-Unnamed 42
Homo sapiens, Enrichr library Rummagene signatures

Study: PMC6547541
Set type: gene sets mined from supplementary tables of open-access papers
Resource: https://rummagene.com/

Labelled down (145):
TRIM24 ZSCAN21 STRAP MAF1 MED31 PROX1 MECP2 PRKD2 TOB2 MED1 NOS1 SIX3 IRAK1 TAF11 TBL1Y ESR1 SNRNP70 TRIB2 RNH1 MN1 PAWR SEC16B TSKU TRIM8 ILK
PFDN1 YAP1 SMAD1 RBM39 MORF4L1 STAT1 RAF1 LTF ZBTB7A RUVBL2 MAVS NCOA2 SMG5 MTA1 TCF7L1 TARBP2 TFPT MAP3K5 PRCC TRIM62 RTF1 SUPT5H PARP10 SNRPA NUP85
SORBS3 IRF5 FBXW11 KDM6A RBM14-RBM4 ZNF598 SAMHD1 TCF19 PBX1 IGF2 MNX1 TCF3 S1PR1 HNRNPAB PTPA SOX8 POLR2H MKNK2 HIF1A RGS2 USP21 TRAF7 HSF1 TET2 PATZ1
ZFP36 NFKBIL1 DAXX JUN RBM14 SCYL1 RAB27A KDM2A RPL7 SCRT2 LSM14A PTK2B SIRT6 MKKS NFIA SRSF9 TBL1X SMAD6 TFAM EBF1 NR5A2 SMO IRF6 NEDD4L PKIG
PTPN22 TADA3 ERF STK16 TICAM1 SMARCB1 LGR4 FGF10 U2AF2 PIM1 PDPK2P NPAS2 ZFHX3 PDPK1 RNF41 NR2F2 ZNF655 RPL9 ZBTB16 TAF8 POLDIP3 POLD1 ZMIZ2 NKX6-1 TARS2
FKBP8 ZNF768 RBPJ USP16 TP53INP1 FZD2 PRDM16 TOP1 OTX1 SPRED2 MED12 PLA2G1B PINK1 PTGES2 P2RY1 MRTFA RHOG MNAT1 WWC1 PCK1
